Disease: response to ACE inhibitor
Species: Homo sapiens
Database: DisGeNET, all sources
UMLS: C3893645
Class: Organism Function

Score 0.1 to 0.3 (15):
- ASIC2 (acid sensing ion channel subunit 2)
- GYS2 (glycogen synthase 2)
- SPOCK1 (SPARC (osteonectin), cwcv and kazal like domains proteoglycan 1)
- TGFA (transforming growth factor alpha)
- KCNMB2 (potassium calcium-activated channel subfamily M regulatory beta subunit 2)
- CLASP1 (cytoplasmic linker associated protein 1)
- SH2B1 (SH2B adaptor protein 1)
- PDE11A (phosphodiesterase 11A)
- ANKS1B (ankyrin repeat and sterile alpha motif domain containing 1B)
- COP1 (COP1 E3 ubiquitin ligase)
- KCNIP4 (potassium voltage-gated channel interacting protein 4)
- NIBAN1 (niban apoptosis regulator 1)
- RBFOX3 (RNA binding fox-1 homolog 3)
- MBOAT1 (membrane bound glycerophospholipid O-acyltransferase 1)
- LINC00290 (long independently transcribed non-coding RNA 290)
